# GATA4 25053715 ChIP-Seq YYC3 Human

Organism: Homo sapiens
Source: Enrichr library ChEA 2022
Set type: target genes near binding peaks of a transcription factor in ChIP experiments
Resource: https://maayanlab.cloud/chea3/

Genes (1602):
KRTAP4-7, PTGER4, SP5, PCK2, CDC42, CCDC85C, BAMBI, VAMP5, FCRL3, CXADR, TMEM44, PI4KA, NUDT9, EIF4EBP2, SMNDC1, PAQR7, SACK1B, RDX, TSLIG1, ZNF329, VEPH1, GDF15, MED11, ABCC1, IKBKB,
FNBP1L, FNTA, NKD2, IL13RA2, PCDHA12, NAA20, HDDC2, STK3, FAM131B, SLC10A7, OLR1, HYDIN, IQGAP2, SLC46A3, VILL, WWC1, ARNT, MAPKBP1, CYTH1, CCDC106, PNOC, MYL12B, SH2B3, AOX1, DHX32,
FNTB, FCER1A, MECOM, IGFL1, IRAK2, APOL4, CYTIP, KRT8, MCM2, LENG9, DAPK1, ISL1, ALDH3A2, SKAP1, NAALADL2, NUDCD3, RPN2, PKNOX1, CSE1L, NUDT12, ADI1, HIC2, H6PD, SREBF2, CXCL17,
RUMY2, IGFL2, EDDM3A, DHX35, PLEKHH1, HSPG2, DUX4, BCAR3, NFKBIB, ZNF460, SH3GL3, VSIG1, ADIPOR2, PLAUR, HINT1, PADI4, ZSCAN5A, PPP1R15B, TMEM207, OSBPL1A, HSPE1, MAP3K3, FTH1, GATA4, SPTLC2,
ANXA2, TIPRL, PRSS23, CSTA, KIF5B, ZC3H4, NADK, SRGAP1, ZNF608, INSIG2, PRSS12, CLDN1, DIXDC1, FBXO33, OAT, POLR3E, ARAP3, ENPP7, APOD, SACK1F, ERRFI1, FBXW2, WDR45, TBX3, CA13,
ME3, SERP2, CTSH, GSTM4, SLC7A8, MSRB3, RAD23A, MTA3, QSOX2, VIPR1, GSG1, TCF21, RHOBTB3, ZNF503, SLC2A9, CDCP1, PRSS41, SAMD9L, CALM1, FBXL3, GPR107, RNF19A, CDH1, CAPN1, PLA2G12B,
LARP4, CACNG1, GNA11, GSTO1, UTRN, KRT35, PARP12, ERMN, GP1BB, ATE1, CTSE, WWP1, WSB2, ETV1, PRRT1, SLC35D2, CLDN9, CD44, FAM20B, TNS3, WDR74, XCL1, DCAF11, CCNB2, REG3A,
NUDT15, FTCD, FANCA, ABHD6, SUB1, MAP3K13, PHTF2, EBP, CUX1, CCL20, ARRB1, SLC1A3, ARFGEF2, ULBP3, GMNN, SPRR2A, TMED4, LGR5, EPHB2, CDC42EP4, SACM1L, RPL22, GTF2H1, KLHL28, DAB2,
EIF2B4, FAM32A, DTX2, TLL2, TBC1D20, COQ4, PLA2G1B, TAF1B, SLC16A11, BTG1, PCNA, DNAJC3, FIGNL2, SPNS3, POLD4, TBC1D10B, MMD, TMEM135, PRKCI, HABP2, GALNT5, PDZK1IP1, IL15RA, OR5B2, SPINK1,
FSCN1, SPIRE2, EDARADD, OR9Q2, FILIP1L, TAAR9, VDAC2, PLXNC1, NME7, LPIN1, AP1M1, ESCO1, RNASE11, DMKN, CITED4, OR4M2, TSEN2, BTBD2, POGK, RELL1, TMEM229B, NAALAD2, TOB2, RASSF10, LYRM1,
HNMT, MBNL2, SNAI1, ABCB6, MED13L, IKZF2, ASTE1, MRPL9, ATAD2, CA6, HNRNPL, HOXD11, HMX3, CDR2, ARL8B, RPLP1, ACP6, POU2F1, DPP4, ZBTB35, FRG2B, PTPN23, AFF1, UBXN8, S100A16,
UNC45B, ARVCF, PIWIL3, COLEC12, CHMP2B, ZNF792, FAM135A, REPS1, OSR2, PSMG4, NSUN2, DAZL, CHD3, ANXA11, NEBL, RASD2, THSD4, BAZ1A, YAP1, BCL6, SNRPD2, UIMC1, FAM89A, ADAT1, CISH,
ZSWIM6, ST3GAL2, CRISP3, KRTAP4-1, S100A10, NEK2, GOLM1, ENTPD7, SPAG16, ATP1B1, RAD23B, SLC9A3, ADM, ETV4, TDRKH, SLC44A3, COQ5, ACTN4, KRTAP3-1, PANX2, FMO5, SLC26A9, TRIM40, ATF3, PLEK2,
DACT1, VPS8, ADAM18, PIK3C2B, WARS2, PWWP2B, IL23R, GTPBP4, RERE, DUXA, PARD3, HPGD, ABO, DENND1A, PIH1D1, ZNF836, RAB33A, EXOSC8, CRIM1, LRP8, CNN3, CDKL1, DNAJA2, FBXO17, NEK8,
SLC22A3, TASP1, LGALS8, EHD4, PCTP, RAB31, MAP4K3, ME1, SHPRH, HIC1, SERINC5, TYRO3, PKP2, DHRS3, GCNT4, CHD1, ETS1, TM4SF20, RAPGEF1, JOSD1, KLHL8, B4GALT1, CFLAR, PDXDC1, NT5C,
RNPEP, ACE, FRG2, SLC2A6, KLHL13, MMP1, RPS15, GPR84, MAGEA11, PARN, KCNJ2, EPS8, SSR2, COTL1, RGS3, MBD5, DAGLB, MLEC, SH3RF2, NT5E, AKNA, PLEKHM3, FLNB, SLC19A2, LEFTY1,
ARG2, FRRS1, ASF1B, CSRP3, TMEM65, EML1, DRC12, CBY3, TIMM22, GRAMD1A, NIPSNAP3B, PITPNA, NUP210L, ARL6IP6, CYP17A1, MTIF3, ANKRD1, KCNQ1, METTL13, STK25, AIF1L, BBC3, ZBTB3, CHPT1, SPRED2,
ZDHHC5, POP5, RUMY1, DET1, SSBP3, RNF126, TRMT61B, POLD3, SARM1, PNPLA8, KCNK2, CCDC150, NMUR2, CCDC88B, CBR4, SOAT1, RAB11FIP1, FOXN4, AQP10, SLC35A5, IRF8, IRS2, PRICKLE3, VAMP4, KDELR2,
INHA, ESRP2, KRT19, NAPEPLD, ARGFX, MLPH, TSPAN3, DGAT1, B3GNT6, ERH, KLF5, B4GALNT3, SPOP, DRC2, FBXW8, CASC3, ABT1, PPA1, SOS1, C5AR1, LDLR, TPM1, RPS3A, SALL4, ZNF512,
KLK1, SLC13A2, SLC12A8, STARD10, MRPL16, NR0B2, PNLDC1, KPNA6, SYT8, TBX2, ABCD4, RPIA, CXCL5, FUT4, PDIA3, MYO10, DOLK, MINPP1, CCT5, MYH9, NENF, MYH4, SLC25A44, WDR91, ZNRF3,
TNRC18, ABCA12, NSL1, GADD45A, DOCK5, RARB, RNF121, CHML, P2RX6, SRC, CACHD1, ACSS3, BTN1A1, KYNU, GTPBP1, OR6C68, SLC38A2, MTMR2, PTGES, GPX2, PSMA1, SYCN, COX16, CD200R1L, GTPBP10,
LHX2, CLN8, VCF1, TMEM220, CDC6, AADAT, CLEC14A, ASAP2, ALDH2, FBXO22, RGS2, TSHZ2, VSTM2A, TLE2, RPS6KL1, HBS1L, PTPN3, SRGAP2, PID1, ZNF408, RGS8, ZFAND3, TSPAN15, DTL, SPMIP8,
ZNF26, ZBTB5, SLC12A6, SLC40A1, CELA3B, AGPAT1, MSH3, SIGLEC15, HAO2, RTP2, ARV1, AHCY, RGS5, COIL, DCUN1D5, PTGR2, SNX21, SULT2B1, NFYC, F11R, BSCL2, CMPK2, SMAD5, HSD17B6, SLCO2A1,
MANSC1, KCND3, NUMB, CHN2, ACOT7, GBE1, FTL, MAP4K5, LSR, CCDC127, PLA2G2A, STT3B, UQCRHL, WNT11, HES1, VPS37C, ROCK2, GGT1, KLHL38, WDR6, MMP3, KLHL35, WDR20, ROBO1, ZNF114,
SNRNP48, TNFRSF21, ANXA3, USP6NL, MAGEF1, IL34, PRKAG2, ORAI3, FOXO3, TMEM97, IL9, NOS2, STK16, CCL23, GPT2, IVNS1ABP, FAM161B, FANK1, NTSR1, CCDC34, PLEKHG3, GNAT3, ZNF648, INSIG1, CNNM3,
WDR4, CSPP1, ZNF219, LILRA1, DDOST, ENTPD4, RHBDD2, CASD1, TEP1, OXCT1, PCDHA1, CCDC88A, XPA, PISD, FRG2C, GULP1, TRRAP, TMPRSS2, PAK1, KRT24, DOK4, PTPRN2, APOBEC3A, ERI1, TMBIM1,
EHBP1, IRF2BP2, XK, KCNK15, MUC1, PPP1R2, NIPBL, NR4A2, SLC13A1, MEP1A, UBE2T, CNIH3, SLC39A14, PLXDC1, BAHCC1, PLCD3, LGALS3, CLIP2, GHITM, CTDSPL, DMTF1, PLAC8, GRK5, PPIAL4D, ADHFE1,
MUC6, NOB1, UGCG, TBC1D21, CEP78, CRYBG3, RFX2, SESN3, BATF3, KLHL20, KIAA0319L, SCFD1, PPP1R12B, INPP1, TRERF1, SCRN2, PELI1, QSOX1, TXNDC11, GTF2I, FPGS, EPAS1, GNB3, FLRT2, TSPAN32,
SFRP2, RBL1, PTPRR, TEAD4, PRKAB2, GPR119, CABIN1, ANGPT2, ILF2, TPM3, SLC12A2, GNPAT, LRRC37A, NEK4, SLC25A23, BCAS1, TLE3, TMPO, EXT1, LASP1, GDNF, RNF170, TPPP, NEK9, SPAG7,
CD55, PTTG1IP, HEXIM2, SDCCAG8, MCCC1, TRIM48, ENPEP, SERPIND1, ATP6V0E1, CBFB, ATP1A1, DDIT4, FAM151B, ID1, ALS2, ACO2, L3MBTL2, NPHP1, GNA13, CCDC90B, APOL6, CYP39A1, MGAT3, PHLDB1, DCLK3,
ADORA2B, ATP6V1E1, DNAJB7, RETNLB, OSMR, CCT2, SEC23IP, SLC38A3, DCP1A, CDC42EP1, SLC25A13, IL22RA1, NAIF1, SAR1B, DENND4A, MTHFS, PRPF40B, CDK12, ZNF398, RAB4A, LAMC2, DNAH5, ABCC5, GJA3, ING1,
PCYT2, TBX6, GADD45G, CCL28, GNLY, BDH1, FGF12, DKK1, CD59, HSD17B11, BHLHE40, GTF2IRD2B, RANBP3L, HAPLN2, ROPN1B, IDH1, COX7A1, KRTAP1-5, CPEB4, GPN2, TMEM192, SLC22A14, NPTN, PRLR, STK31,
NID1, CEACAM18, CYB5R4, ANKS6, GALNT7, ACAD10, PTAFR, GTF3C6, MBNL3, C4BPB, AGFG1, CREB3L1, LRRC1, MFAP3, ANXA10, ACSL5, EAPP, NDRG4, DLC1, CDC25C, SERINC3, RHOBTB2, CERKL, TTC29, GOLIM4,
BATF, KRT18, BIK, DRAM1, KDM6B, FER, GLO1, FNIP2, TTC33, LIPH, RCAN1, DISP1, PRRT3, PLCB1, ZNF846, TP53I11, ZNF22, TRAF3IP3, HNF4A, TES, KCNJ13, F3, SUMF2, ABLIM3, RICTOR,
SCT, SAE1, SLAMF9, S100A12, YEATS2, NMD3, PRSS3, SLC6A19, STAG1, WDR31, PDGFB, ZNF787, ITGA2, AKAP4, ASB8, RGS13, DLGAP4, OR5H6, NQO1, CXCL2, DEGS2, AKR1C1, DUSP6, TMC7, KIF18B,
SUZ12, ZNF557, EPHB3, TNFAIP3, AP2S1, CD248, PIBF1, AKR1B10, TTR, HK1, ZNF432, SSBP4, CRLS1, ELF3, PLEKHM2, CRIP1, NUAK1, TIGD4, EFNB2, BLVRB, ATAD3A, TACR2, CYP3A43, IQCF2, ZNF704,
BANF2, OLFML1, SHF, UGT2B7, EWSR1, HSD17B4, ARMC5, TTC9, CDH2, TFCP2L1, HSD3B1, SLC35E1, ADAMTS17, TRIM46, GPR37L1, RAP2C, RAET1E, DUT, TM4SF1, RNGTT, BCL9L, SPTBN1, FABP7, AP1S3, RFESD,
HKDC1, FDPS, TYK2, CDCA7L, RBAK, AGBL5, IFI35, GPATCH1, SOX17, UGT1A6, PKP4, HSD17B2, TMED10, BMP7, TMEM45B, MEIS1, MAP3K14, BUB1, ABHD13, ALG10B, RHOD, MRPL14, MYC, CCNG1, MDM4,
VIPR2, USF1, STAT6, GPRC5A, SYNRG, CLDND1, CST1, CASR, SPRYD4, PLCXD2, ARHGAP25, MAML3, SEMA6A, TAAR1, SFT2D2, TEX264, TMEM114, ACVR1B, LACTB2, FAM186A, MFGE8, RNF145, TCF7L1, PPP2R1A, SS18,
NVL, STK17A, THSD7A, SYCP2, DCAF8L1, DLST, ANKRD33B, ACOX2, MAML2, IL38, SPINT2, SPTAN1, DLX5, CP, BATF2, SNX4, TIMELESS, ENC1, RASEF, GAL3ST4, MYO18A, RSRC1, SH3RF1, MAL2, JUP,
SULT1C2, SLC48A1, PYCARD, CD58, CDK3, CHRM1, CEP76, MRPS23, STK40, SLC4A8, NIPAL1, UBXN7, LCN15, THAP2, VSIG10, ZMPSTE24, RGPD2, E2F1, GOLGA7B, SLC7A2, RPS19, RBMXL1, GNG2, XPR1, ARHGAP8,
FIP1L1, AMOT, EFNA5, EGLN1, AGBL2, THRA, HMGXB4, GPR45, MGST2, RSPH3, ST8SIA1, NFE2, MGST3, PADI2, LGALS4, L2HGDH, SECISBP2, RUMY4, DAPL1, DYNC2H1, ABCC2, U2AF2, SIN3A, SLCO1B3, RRBP1,
ADCY8, COBLL1, TC2N, JAG1, LPCAT1, CYTH3, ARHGAP27, FFAR2, CORO2A, RNASEL, YWHAE, TBC1D9, ZNF253, STON1, TSHB, SLC25A45, SPRY1, BHLHA15, XBP1, ADD3, RASA2, LIPM, SORBS2, PSAPL1, NDFIP2,
LAMC1, DOT1L, REG4, LAD1, PPP3CA, LIPC, GGH, BRD3, RNF43, ACADM, DOCK11, NCOA5, SLC25A36, PDLIM5, ZNF684, NAV2, PDZK1, MYEOV, FZD2, PSMC4, SSU72, E2F2, FHDC1, TSPAN8, CFI,
PARD6B, BCOR, ANKRD27, ARID1A, ARFIP2, CHRNB4, PPP1R15A, KRAS, SLC29A1, RAP2B, DGKD, UGT1A5, SHKBP1, TAS2R4, PARP16, OR10AG1, TCP11L2, DYNLT1, SEC14L5, KRTAP4-5, GUCA2A, KCTD3, TTC23L, TPRG1L, ACSS1,
TM4SF18, STAB2, GSTM5, CYP2R1, AKAP1, TTC13, NFATC3, TGFBR2, AMOTL1, MORC1, ALAS1, CTSK, ZNF580, SGCZ, SLC4A11, CDK4, NUP50, PKD1L2, SERPINB2, GYG2, CDK7, LMO7, CBX5, FOS, SLCO2B1,
ZMYND8, RNPEPL1, SPG7, BET1, UBE2H, LIMA1, KRTAP24-1, TM2D3, CERK, FUT2, SRI, C1QTNF8, HAL, LRBA, RNF213, CYB5D2, KCNS2, ERLEC1, ETFB, GCM1, PDGFC, MTMR12, WSB1, PPP2R3C, SLC38A1,
CAPN2, ZFP3, RALGAPA1, CDC42EP5, PKN2, OR1D2, PTPRH, PERP, FBXO11, NTN1, XRCC6, MBOAT7, RAB38, NPTX1, FGFBP1, PIK3C2A, POU5F1B, EFHB, PLEKHA7, FOXC1, IFT70A, GCNT1, AP2A1, DBNL, HEXIM1,
SIX1, PAX2, ATP2B4, SLC11A2, SESTD1, RBBP5, ZDHHC3, HPD, HSF5, P2RX4, REXO2, PTBP1, C9, PTER, ARHGAP31, PGAP3, RGS20, TRIM54, FBXL12, SPEF2, ARHGAP5, GATAD1, EPN1, RBM39, GEN1,
SACK1G, PTPRB, ARL5B, SLC2A8, CLDN22, PIGR, TM2D1, MSH5, SYNPO, OSCAR, GNB2, RARRES1, CEBPG, ADAM9, APOBEC2, KIAA1217, AHSG, HEG1, SLC22A5, DNAH6, ATL2, CNKSR3, CDCA3, SMG7, MAPKAPK5,
CPSF4L, CPLX1, TAGLN, GNG11, AMBRA1, IGFBP3, EPB41, TPR, AGFG2, SCN3A, LRRC59, SGK3, CKS1B, ATP6V1C2, LRIG3, HTR4, LTBP4, NAGLU, DNASE1L3, BMPR1A, AFAP1, HNRNPUL1, PTPRU, LIPA, ZG16,
RSBN1L, MICALL2, PSMB2, DBR1, ZC3H15, CYP2D6, TMEM212, KIF3B, FRG1, SH3BP4, KEL, IL4R, PACSIN2, GRB7, GSTM3, AFG2B, GGA1, ZDHHC17, CDH6, MBNL1, THAP5, VTN, CREB3L3, LAMA2, SHROOM1,
TLE4, DACT2, CEACAM16, ACBD5, RNF20, SLC25A26, ITGA6, NOSTRIN, PBX1, GAB2, CDHR1, TUBGCP3, RPS27, EID3, CLDN4, PARL, RAB11A, SND1, TNFRSF1B, ATP2B1, ARRDC4, NRP2, USP47, LMBRD2, RNASE1,
ECHDC1, ACAD11, TSG101, MTFR1, TAS2R1, PHF12, POLR3B, MLXIPL, RPS6KA5, ACSS2, TADA1, PSAP, EFNA1, ACAP2, ODAM, STAG2, CEP63, MRGPRX1, IL1RAP, CRLF3, ZFX, SLC7A7, RWDD1, TM9SF2, IHH,
TRAF3IP2, PNPLA1, ARL13B, MIA2, RNASE4, DDX11, ZBED2, SPOCK2, P2RY1, NHSL1, TJP2, TAS2R41, NFATC2IP, PLEKHM1, ARHGEF1, SKP2, SCNN1A, GMCL1, CD4, CNBP, PRSS8, FBN2, ARID3A, IL1R1, TRAF1,
SYF2, CHMP1B, POLR1C, PRKAA1, ANO3, BIRC3, RPS9, ZBTB25, GLTP, IFNGR2, APEX1, CPA1, COPB2, POLR1E, ST6GALNAC1, GYS2, PCBP1, LYZ, SLC46A1, CLDN23, ZNF414, RASSF3, HEPHL1, YLPM1, NFU1,
CYP4F12, TXNDC2, COMTD1, PIGC, LRRN4, CHST13, TMPRSS11F, CEBPA, ARHGAP39, CDC42BPA, SPINK5, NIN, CANT1, SIPA1L1, GPRIN2, TARS2, MKRN2, SRXN1, LGALS7B, TPK1, PIK3CA, HDAC2, CLU, TRNP1, CTNND2,
ATRN, SNAP29, SAV1, PLLP, INVS, NFE2L2, CCNYL1, ALOX5, ZG16B, PRICKLE1, LAMB1, BMP10, AKT1S1, TNRC6B, ATP6V0A1, PRPS1, CDC27, IFT25, CCKAR, ZNF860, TRIP13, ZDHHC1, OSGEPL1, FAR2, PNPLA6,
LILRA3, PODXL, DNAI2, KCNK12, UBE2V2, DBI, VPS13D, ARL14, MDH1, RAB3IP, GSK3B, MAPK1, ATXN7L1, OR5M3, EVPL, MARCKS, RDH11, WDR87, NTN5, MAPRE2, RASSF6, PANX1, EXTL3, HSPB3, CBLC,
ALKBH1, IGSF22, RPRD2, SACK1A, DPH2, KCNE3, SKA2, CDC14B, FUT7, CRCP, PMF1, TINAGL1, MYCBP2, MMRN1, BCAT2, NEK7, ELOVL7, PAK4, GP9, HNRNPF, PDGFA, FBXO21, CDX2, MESP1, PAFAH2,
TMEM41A, MACC1, EFNA3, OAS3, TIA1, FUNDC1, PLEKHG6, IRX2, NARF, EXOC5, CDC42SE2, OR10V1, ETV5, MED31, TMEM62, TIPARP, TRIM64B, S100A11, DEGS1, SLC2A1, SSR3, NRARP, MAPRE3, RPTN, ANXA13,
COG1, TOMM34, PIAS1, SNX16, ATXN1, PPP1R14D, TRAPPC4, PYROXD1, CTNNB1, SULT2A1, ACSL3, GBX2, CAPRIN2, BTBD10, EIF4E, GALC, TAX1BP3, CHKA, MUC13, ANXA4, MYOF, PTGR1, PIP5K1B, OR6V1, TAGLN2,
ETFDH, TBC1D15, ITIH5, DDX59, NXF3, ZNF747, NPR3, FBXO3, ZNF550, FBXO25, SNX27, LRTOMT, CPA6, PRKAB1, GATA6, NXPH2, PCF11, LIMK2, VPS37A, RFC2, SDC4, PPP1R12C, FERMT1, NTRK1, SNRPE,
DMAP1, COXFA4L2, BIN1, IL17RE, ENO3, RAB17, KLK6, SEMA3F, TMEM107, UACA, RALGAPA2, PLA2G4A, EPHA3, RHOF, FMN1, SLC6A11, PPP1R13L, DUSP9, INO80C, RETSAT, SOX9, RAD18, EPC1, TFAP2A, ST3GAL1,
ABCC11, CATSPERB

Study: PMID:25053715
